Organism: Homo sapiens
Source: miEAA, GO Annotations indirect mature

microRNAs (215):
hsa-let-7a-5p, hsa-let-7b-5p, hsa-let-7c-5p, hsa-let-7d-5p, hsa-let-7e-5p, hsa-let-7f-5p, hsa-let-7g-5p, hsa-let-7i-5p, hsa-miR-1-3p, hsa-miR-100-5p, hsa-miR-10a-5p, hsa-miR-10b-3p, hsa-miR-1197, hsa-miR-1200, hsa-miR-1226-5p, hsa-miR-1229-3p, hsa-miR-1231, hsa-miR-1245a, hsa-miR-1253, hsa-miR-125a-3p, hsa-miR-127-5p, hsa-miR-128-3p, hsa-miR-129-5p, hsa-miR-1293, hsa-miR-1294,
hsa-miR-1301-3p, hsa-miR-130b-5p, hsa-miR-134-3p, hsa-miR-135a-3p, hsa-miR-140-5p, hsa-miR-145-3p, hsa-miR-149-5p, hsa-miR-16-5p, hsa-miR-17-5p, hsa-miR-183-5p, hsa-miR-185-5p, hsa-miR-1914-3p, hsa-miR-1914-5p, hsa-miR-1915-3p, hsa-miR-192-5p, hsa-miR-193b-3p, hsa-miR-193b-5p, hsa-miR-202-3p, hsa-miR-204-3p, hsa-miR-2114-3p, hsa-miR-2115-5p, hsa-miR-215-5p, hsa-miR-216a-3p, hsa-miR-221-3p, hsa-miR-222-3p,
hsa-miR-24-3p, hsa-miR-26b-5p, hsa-miR-27a-3p, hsa-miR-27a-5p, hsa-miR-27b-3p, hsa-miR-2909, hsa-miR-296-3p, hsa-miR-29a-5p, hsa-miR-3065-5p, hsa-miR-3074-5p, hsa-miR-30a-5p, hsa-miR-3120-5p, hsa-miR-3154, hsa-miR-3155a, hsa-miR-3155b, hsa-miR-3156-3p, hsa-miR-3157-5p, hsa-miR-3170, hsa-miR-3179, hsa-miR-3184-5p, hsa-miR-3192-3p, hsa-miR-3192-5p, hsa-miR-324-3p, hsa-miR-324-5p, hsa-miR-331-5p,
hsa-miR-335-5p, hsa-miR-34a-5p, hsa-miR-34c-5p, hsa-miR-3529-5p, hsa-miR-3609, hsa-miR-3667-3p, hsa-miR-3681-3p, hsa-miR-378a-5p, hsa-miR-379-5p, hsa-miR-3920, hsa-miR-3925-3p, hsa-miR-3927-3p, hsa-miR-3928-5p, hsa-miR-3934-3p, hsa-miR-3934-5p, hsa-miR-3936, hsa-miR-3973, hsa-miR-421, hsa-miR-423-5p, hsa-miR-4251, hsa-miR-4265, hsa-miR-4268, hsa-miR-4278, hsa-miR-4293, hsa-miR-4296,
hsa-miR-4301, hsa-miR-4314, hsa-miR-4322, hsa-miR-4324, hsa-miR-4421, hsa-miR-4443, hsa-miR-4448, hsa-miR-4451, hsa-miR-4458, hsa-miR-4483, hsa-miR-449a, hsa-miR-449b-5p, hsa-miR-4500, hsa-miR-4635, hsa-miR-4646-5p, hsa-miR-4650-3p, hsa-miR-4651, hsa-miR-4678, hsa-miR-4688, hsa-miR-4710, hsa-miR-4726-3p, hsa-miR-4753-3p, hsa-miR-4762-3p, hsa-miR-4778-3p, hsa-miR-4790-5p,
hsa-miR-4795-5p, hsa-miR-484, hsa-miR-486-3p, hsa-miR-488-5p, hsa-miR-505-3p, hsa-miR-5087, hsa-miR-515-5p, hsa-miR-5194, hsa-miR-519e-5p, hsa-miR-520g-3p, hsa-miR-520h, hsa-miR-532-3p, hsa-miR-544b, hsa-miR-548ah-5p, hsa-miR-548av-3p, hsa-miR-548av-5p, hsa-miR-548c-3p, hsa-miR-548g-3p, hsa-miR-548k, hsa-miR-548n, hsa-miR-5571-5p, hsa-miR-5699-3p, hsa-miR-596, hsa-miR-597-3p, hsa-miR-597-5p,
hsa-miR-608, hsa-miR-610, hsa-miR-6124, hsa-miR-615-3p, hsa-miR-619-5p, hsa-miR-628-5p, hsa-miR-6506-5p, hsa-miR-651-3p, hsa-miR-6515-5p, hsa-miR-665, hsa-miR-6719-3p, hsa-miR-6734-3p, hsa-miR-6734-5p, hsa-miR-6738-5p, hsa-miR-6743-5p, hsa-miR-6748-3p, hsa-miR-6749-3p, hsa-miR-676-5p, hsa-miR-6764-5p, hsa-miR-6770-5p, hsa-miR-6772-3p, hsa-miR-6780a-3p, hsa-miR-6782-5p, hsa-miR-6789-5p, hsa-miR-6800-3p,
hsa-miR-6804-5p, hsa-miR-6805-5p, hsa-miR-6806-3p, hsa-miR-6807-5p, hsa-miR-6809-3p, hsa-miR-6823-3p, hsa-miR-6824-5p, hsa-miR-6831-5p, hsa-miR-6832-5p, hsa-miR-6834-5p, hsa-miR-6840-3p, hsa-miR-6846-5p, hsa-miR-6848-5p, hsa-miR-6855-5p, hsa-miR-6881-3p, hsa-miR-6890-3p, hsa-miR-6890-5p, hsa-miR-6894-5p, hsa-miR-7111-3p, hsa-miR-7152-5p, hsa-miR-7154-3p, hsa-miR-7159-5p, hsa-miR-764, hsa-miR-765, hsa-miR-766-3p,
hsa-miR-766-5p, hsa-miR-7855-5p, hsa-miR-7977, hsa-miR-8054, hsa-miR-8055, hsa-miR-8062, hsa-miR-8079, hsa-miR-877-3p, hsa-miR-885-3p, hsa-miR-885-5p, hsa-miR-92a-3p, hsa-miR-93-5p, hsa-miR-935, hsa-miR-98-5p, hsa-miR-99a-5p

microRNA set: base-excision repair, gap-filling (GO:0006287)
